CHEK1 (checkpoint kinase 1)
Homo sapiens, KEA3, PIPs library

Content: binding partners predicted by PIPs

Interacting proteins (16):
CALM2, CCNA2, CCNB1, CDK2, CHEK2, CSNK2A1, GYS1, LSM1, LSM3, LSM5, LSM8, NFKBIA, PRKACA, SLC13A1, UTP18, YWHAB
